# Dlg3

Organism: Mus musculus
Source: miEAA, miRTarBase mature

microRNAs (2):
mmu-miR-297a-5p, mmu-miR-136-5p
